Organism: Saccharomyces cerevisiae S288C
Source: Saccharomyces Genome Database phenotype annotations

Genes whose perturbation gives this phenotype (1):
- LOT6 (flavin-dependent quinone reductase): null, classical genetics PMID:17298444

Phenotype: oxidative stress resistance: decreased (1,4-naphthoquinone)
Parent terms: is a oxidative stress resistance: decreased
